PMC9537286-41598 2022 21159 MOESM2 ESM.docx-10-AURKA AURKA
Homo sapiens, Enrichr library Rummagene kinases

Study: PMC9537286
Set type: gene sets mined from supplementary tables of open-access papers
Resource: https://rummagene.com/

Genes (19):
CCNE1, CDKN1B, CKS2, DEPDC1, ESPL1, HMGA1, KIF18B, MAD2L1, MMS22L, NBN, ORC6, PNN, PRDX4, RAD50, RPA1, SNRPB, SYNCRIP, TP53, WDR90
